# normal protein-protein interaction during cellular response to hydrogen peroxide

Organism: Schizosaccharomyces pombe
Source: PomBase single-locus phenotype annotations

A molecular function phenotype in which the binding of one protein to another is normal (i.e. indistinguishable from wild type) during a cellular response to hydrogen peroxide. The relevant proteins may include the one encoded by the mutated gene, or may both be encoded by different genes.

Genes whose perturbation gives this phenotype (2):
- mpr1 (histidine-containing response regulator phosphotransferase Mpr1): mpr1-H221Q (amino_acid_mutation, Not assayed or wild type, Western blot assay) PMID:18406331
- tdh1 (glyceraldehyde-3-phosphate dehydrogenase Tdh1): tdh1delta (deletion, Western blot assay) PMID:18406331; tdh1-C152S (amino_acid_mutation, Not assayed or wild type, Western blot assay) PMID:18406331

Identifier: FYPO:0003215
Synonyms: normal protein binding during cellular response to hydrogen peroxide; normal protein-protein interaction during cellular response to H2O2
Parent terms: is a normal protein-protein interaction
